GeneRIF Biological Term Annotations
Organism: Homo sapiens
Source: Harmonizome
Statements describing functions of genes distilled from biomedical publications

## reticuloendothelial
Genes: ABCA1, HAMP, SF3B1

## hypercellularity
Genes: ACE2, HOXB13, KRT15, MPL, TCN1

## disarray
Genes: MYH7, TGFBR1, TNNI3

## laminopathy
Genes: LMNA, MYO7A, ZMPSTE24

## hapln4
Genes: HAPLN2, HAPLN4

## zfpm1
zinc finger protein, FOG family member 1.  (NCBI Entrez Gene Database, 161882)
Genes: IL4, ZFPM1

## dhx29
DEAH (Asp-Glu-Ala-His) box polypeptide 29.  (NCBI Entrez Gene Database, 54505)
Genes: RIGI, DHX29

## norfluoxetine
Genes: KCNK10, KCNK2

## picropodophyllin
Genes: MAPK1, MAPK3, TP53

## aminoflavone
Genes: AHR, ESR1

## phosphatidylcholines
Genes: ACSL4, ATR, FLG, MPO, TP53

## phosphomannomutase
Genes: ABCA1, ALG6, PMM1, PMM2

## nat8l
Genes: ASPNAT, NAT14, NAT8

## rarres1
Genes: AGBL2, CTCF, RARRES1

## glucuronoxylomannan
A linear (1->3)-linked mannan polysaccharide derivative substituted at the 2-O-positions by single residues of either xylose or glucuronic acid. (Chemical Entities of Biological Interest Ontology, CHEBI_53457)
Genes: FASLG, FCGR2B

## tceal7
transcription elongation factor A (SII)-like 7.  (NCBI Entrez Gene Database, 56849)
Genes: MIR182, TCEAL7, TERT

## oxymatrine
Genes: NFKB1, VEGFA

## ap3s1
adaptor-related protein complex 3, sigma 1 subunit.  (NCBI Entrez Gene Database, 1176)
Genes: ALDH7A1, AP3S1, KCNQ1, MAN2A1

## qpctl
glutaminyl-peptide cyclotransferase-like.  (NCBI Entrez Gene Database, 54814)
Genes: CCL2, QPCTL

## emc6
ER membrane protein complex subunit 6.  (NCBI Entrez Gene Database, 83460)
Genes: EMC6, RAB5A

## metallochaperone
Genes: ATP7B, SOD1

## sarpogrelate
Genes: HTR1B, HTR2A, ICAM1, NOS3

## mll14
Genes: SETD1A, WDR82

## sevelamer
Genes: FGF23, HBA1

## bgp
Genes: ANKH, BGLAP, RXRA

## paeonol
A methoxybenzene that has formula C9H10O3. (Chemical Entities of Biological Interest Ontology, CHEBI_69581)
Genes: CYP1A2, TYR

## monoallele
Genes: ABCC8, KCNJ11

## cps
Genes: CD209, CPS1, IL10

## chlorophyllin
Genes: AKT1, HMOX1, NFE2L2, NQO1

## hlaa3101
Genes: HLA-A, HLA-B

